Organism: Mus musculus
Source: Alliance of Genome Resources disease annotations
Evidence codes: IEA electronic annotation; TAS traceable author statement

Associated genes (1):
- Lztr1 (leucine-zipper-like transcriptional regulator, 1): implicated via orthology, IEA based on LZTR1 (Hsa) | implicated, TAS (Lztr1<em3Tumg>) PMID:39352760; TAS (Lztr1<tm1a(EUCOMM)Wtsi>) PMID:30442762

Disease: Noonan syndrome 10
A Noonan syndrome that has material basis in heterozygous mutation in the LZTR1 gene on chromosome 22q11.
Identifier: DOID:0060588
Synonyms: AUTOSOMAL RECESSIVE NOONAN-LIKE SYNDROME DUE TO COMPOUND HETEROZYGOUS VARIANTS IN LZTR1; NS10
Parent terms: is a autosomal dominant disease; is a Noonan syndrome
